Organism: Drosophila melanogaster
Source: TFLink, small- and large-scale evidence

Targets (13):
- plexA-RB
- Msr-110 (Msr-110)
- CG11357 (uncharacterized protein)
- Msr-110-RC
- PlexA (Plexin A)
- CG32243 (uncharacterized protein)
- Ciao1 (Ciao1)
- Gprk2 (G protein-coupled receptor kinase 2)
- ph-p (polyhomeotic proximal)
- brk (brinker)
- PNPase (Polynucleotide phosphorylase)
- cu (curled)
- HPS1 (Hermansky-Pudlak Syndrome 1)

Transcription factor: Dmel\CG14655 (uncharacterized protein)
